Organism: Mus musculus
Source: Gene Ontology annotations
Aspect: biological process
Evidence codes: IEA electronic annotation; ISO sequence orthology; ISS sequence or structural similarity

Genes annotated directly (2):
- Arf1 (ARF GTPase 1): involved in, IEA; ISO
- Tmed10 (transmembrane p24 trafficking protein 10): involved in, ISS; IEA; ISO

Further genes annotated to more specific terms (4):
Arfgap2, Arfgap3, Gbf1, Tmed9

GO term: COPI-coated vesicle budding
The evagination of a Golgi membrane, resulting in formation of a COPI-coated vesicle.
Identifier: GO:0035964
Synonyms: COPI vesicle budding
Parent terms: is a vesicle budding from membrane; part of Golgi vesicle transport
Child terms with annotated genes: COPI coating of Golgi vesicle (4)
